Gene list: PMC10222048__F3
Species: Homo sapiens
Database: Harmonizome dataset PFOCR Pathway Figure Associations 2024
Description: KEGG pathway analysis of glycolysis and gluconeogenesis (Pathway Figure Optical Character Recognition, )
Study: PMC10222048
Link: https://pfocr.wikipathways.org/figures/PMC10222048__F3.html
Set type: pathway
Association: protein-pathway associations extracted from figures in published literature
Measurement: association by literature curation

Genes (10):
- ACSS1 (acyl-CoA synthetase short chain family member 1)
- ALDH3B1 (aldehyde dehydrogenase 3 family member B1)
- CPM (carboxypeptidase M)
- ENO1 (enolase 1)
- G6PC2 (glucose-6-phosphatase catalytic subunit 2)
- LDHB (lactate dehydrogenase B)
- PCK2 (phosphoenolpyruvate carboxykinase 2, mitochondrial)
- PDHA1 (pyruvate dehydrogenase E1 subunit alpha 1)
- PFKFB1 (6-phosphofructo-2-kinase/fructose-2,6-biphosphatase 1)
- PGM2 (phosphoglucomutase 2)
